non-syndromic X-linked intellectual disability 41
Danio rerio, Alliance of Genome Resources disease annotations

A non-syndromic X-linked intellectual disability characterized by mild to moderate intellectual disability that has material basis in heterozygous mutation in the GDI1 gene on chromosome Xq28.

Identifier: DOID:0112058
Synonyms: INTELLECTUAL DISABILITY, X-LINKED 41; MRX41; MRX48; XLID41; X-linked intellectual developmental disorder 41; X-linked mental retardation 41
Parent terms: is a non-syndromic X-linked intellectual disability; is a X-linked dominant disease
Evidence codes: IEA electronic annotation

Associated genes (1):
- gdi1 (GDP dissociation inhibitor 1): implicated via orthology, IEA based on GDI1 (Hsa)
